Organism: Bos taurus
Source: Gene Ontology annotations
Aspect: biological process
Evidence codes: IBA biological aspect of ancestor; IDA direct assay; IEA electronic annotation; ISS sequence or structural similarity

Genes annotated directly (7):
- AGT (angiotensinogen): involved in, IDA PMID:9688878
- PPP3CB (protein phosphatase 3 catalytic subunit beta): involved in, IEA
- SCIN (scinderin): involved in, IDA PMID:8780652
- SDF4 (stromal cell derived factor 4): involved in, IBA
- SYN2 (synapsin II): involved in, IEA
- TSPAN18 (tetraspanin 18): involved in, IEA
- VAMP7 (vesicle associated membrane protein 7): involved in, ISS PMID:14993220

Further genes annotated to more specific terms (10):
CADPS2, EQTN, STXBP1, CADPS, RAB3A, NLRP5, RIMS1, STXBP2, ARL8B, SYT7

GO term: calcium-ion regulated exocytosis
The release of intracellular molecules (e.g. hormones, matrix proteins) contained within a membrane-bounded vesicle by fusion of the vesicle with the plasma membrane of a cell, induced by a rise in cytosolic calcium-ion levels.
Identifier: GO:0017156
Synonyms: calcium ion-dependent exocytosis
Parent terms: is a regulated exocytosis
Child terms with annotated genes: calcium ion-regulated exocytosis of neurotransmitter (2); cortical granule exocytosis (1); acrosomal vesicle exocytosis (3); dense core granule exocytosis (4); calcium ion regulated lysosome exocytosis (2)
